# abnormality of monocarboxylic acid metabolism

Organism: Homo sapiens
Source: Harmonizome dataset HPO Gene-Disease Associations
Set type: phenotype
Association: gene-phenotype associations by mapping disease genes to disease phenotypes
Measurement: association by data aggregation

An abnormality of monocarboxylic acid metabolism. (Human Phenotype Ontology, HP_0010996)

Genes (13):
ABCB4 ARG1 ASL ASS1 ATP8B1 BAAT EPHX1 HPD SLC7A7 TAT TJP2 UMPS UROC1

Link: http://compbio.charite.de/hpoweb/showterm?id=HP:0010996
